Organism: Homo sapiens
Source: Enrichr library Rare Diseases GeneRIF ARCHS4 Predictions
Set type: genes associated with a disease
Resource: https://www.ncbi.nlm.nih.gov/gene/about-generif

Genes (200):
ABL1, ACIN1, AHCY, AKT1S1, AP3D1, APH1A, ARHGAP11A, ARHGEF16, ATXN2L, BAG6, BUB1, BUB1B, CAD, CARM1, CBS, CCAR2, CCNA2, CCNB1, CCNF, CCT3, CDC25A, CDCA2, CDCA5, CERS2, CHAF1A,
CHD4, CHERP, CLDN6, CLUH, CNOT1, CNOT3, CSE1L, DAG1, DAZAP1, DCAF15, DDB1, DDX54, DHX37, EEF2, EIF3A, EIF3B, EIF3C, EIF4G1, EPHB4, ERF, ESPL1, ESRP1, ETF1, F11R, FBXL19,
FOXM1, G3BP1, GANAB, GATAD2A, GCN1, GLDC, GTF3C1, HASPIN, HCFC1, HDGF, HDLBP, HEATR1, HIRA, HJURP, HNRNPAB, HNRNPF, HNRNPL, HNRNPM, HNRNPU, HNRNPUL1, HSPA9, HSPD1, HUWE1, HYOU1, ICMT,
IGF2BP3, ILF3, INCENP, INTS1, IPO4, IPO5, IPO7, JPT2, KDM5C, KHSRP, KIF20A, KIF2C, KIF4A, KIFC1, KPNB1, LARGE2, LARP1, LMNB1, LMNB2, LONP1, LRPPRC, LRRC59, LSR, MCM2, MCM3,
MCM4, MCM5, MLEC, MOGS, MTOR, MYBBP1A, MYBL2, NAA50, NACC1, NCAPD2, NCAPG2, NECTIN2, NELFB, NOP9, NUP153, NUP188, NUP205, OSBP, PABPC4, PARP1, PDIA4, PDIA6, PES1, PFAS, PHF13,
PHRF1, PLCB3, PLK1, PODXL, POLD1, POM121, POR, POU5F1, PPM1G, PPRC1, PRKCSH, PRPF19, PRPF8, PRRC2A, PSMD3, PTBP1, PYCR1, RAD23B, RANGAP1, RCC1, RCC2, RFWD3, RNPEP, SEC61A1, SENP3,
SEPHS1, SERBP1, SETD1A, SHMT2, SLC16A1, SLC1A5, SLC39A1, SLC39A14, SLC39A7, SLC4A2, SMARCD1, SMARCD2, SMG5, SMPD4, SND1, SNRNP200, SPAG5, SPINDOC, SRRT, SSRP1, STIP1, STK24, STRN4, SUPT6H, SURF4,
TACC3, TCF3, TEAD2, TEAD4, TENT5B, TICRR, TJP2, TKT, TPX2, TRAF7, TRIM28, TRIM71, TRIP10, TRRAP, U2AF2, UBFD1, UPF1, VARS1, VAV2, VCP, WDR5, WWC2, XPO1, ZBTB12, ZDHHC5

Gene set: Seminoma
